Organism: Drosophila melanogaster
Source: Alliance of Genome Resources disease annotations
Evidence codes: IEA electronic annotation

Associated genes (73):
- Spn28Dc (Serpin 28Dc): implicated via orthology, IEA based on SERPINA3 (Hsa)
- Hsp60A (Heat shock protein 60A): marker via orthology, IEA based on HSPD1 (Hsa)
- ClC-a (Chloride channel-a): implicated via orthology, IEA based on Clcn2 (Rno)
- Hsp60C (Heat shock protein 60C): marker via orthology, IEA based on HSPD1 (Hsa)
- CG8299 (uncharacterized protein): marker via orthology, IEA based on Prss2 (Rno)
- Edem2 (ER degradation enhancer, mannosidase alpha-like 2): implicated via orthology, IEA based on MNL1 (Sce)
- Spn88Eb (Serpin 88Eb): implicated via orthology, IEA based on SERPINA3 (Hsa)
- nec (necrotic): implicated via orthology, IEA based on SERPINA3 (Hsa)
- Spn43Aa (Serpin 43Aa): implicated via orthology, IEA based on SERPINA3 (Hsa)
- Muc11A (Mucin 11A): marker via orthology, IEA based on MUC1 (Hsa)
- Spn55B (Serpin 55B): implicated via orthology, IEA based on SERPINA3 (Hsa)
- Ho (Heme oxygenase): marker via orthology, IEA based on HMOX1 (Hsa)
- GstT2 (Glutathione S transferase T2): implicated via orthology, IEA based on GSTT1 (Hsa)
- spo (spook): implicated via orthology, IEA based on CYP1A1 (Hsa)
- Spn28B (Serpin 28B): implicated via orthology, IEA based on SERPINA3 (Hsa)
- Muc12Ea (Mucin 12Ea): marker via orthology, IEA based on MUC1 (Hsa)
- ppk8 (pickpocket 8): implicated via orthology, IEA based on Scnn1b (Mmu)
- Nos (Nitric oxide synthase): implicated via orthology, IEA based on NOS1 (Hsa); IEA based on NOS1 (Hsa), NOS3 (Hsa) | marker via orthology, IEA based on NOS2 (Hsa)
- Spn53F (Serpin 53F): implicated via orthology, IEA based on SERPINA3 (Hsa)
- CtsL3 (Cathepsin L3): marker via orthology, IEA based on CTSS (Hsa)
- Tl (Toll): marker via orthology, IEA based on TLR4 (Hsa)
- CG10211 (uncharacterized protein): implicated via orthology, IEA based on MPO (Hsa)
- Timp (Tissue inhibitor of metalloproteases): marker via orthology, IEA based on TIMP1 (Hsa)
- GlyT (Glycine transporter): implicated via orthology, IEA based on SLC6A14 (Hsa)
- Nach (nach): implicated via orthology, IEA based on Scnn1b (Mmu)
- Nhe2 (Na[+]/H[+] hydrogen exchanger 2): implicated via orthology, IEA based on SLC9A3 (Hsa)
- Cht8 (Chitinase 8): implicated via orthology, IEA based on CHIT1 (Hsa)
- Spn47C (Serpin 47C): implicated via orthology, IEA based on SERPINA3 (Hsa)
- GstT1 (Glutathione S transferase T1): implicated via orthology, IEA based on GSTT1 (Hsa)
- Mdr65 (Multi drug resistance 65): implicated via orthology, IEA based on STE6 (Sce)
- GstT3 (Glutathione S transferase T3): implicated via orthology, IEA based on GSTT1 (Hsa)
- Spn28F (Serpin 28F): implicated via orthology, IEA based on SERPINA3 (Hsa)
- Spn38F (Serpin 38F): implicated via orthology, IEA based on SERPINA3 (Hsa)
- Cht11 (Chitinase 11): implicated via orthology, IEA based on CHIT1 (Hsa)
- glob1 (globin 1): implicated via orthology, IEA based on HBB (Hsa)
- Hsp60B (Heat shock protein 60B): marker via orthology, IEA based on HSPD1 (Hsa)
- CtsL2 (Cathepsin L2): marker via orthology, IEA based on CTSS (Hsa)
- Hml (Hemolectin): marker via orthology, IEA based on MUC2 (Hsa), MUC5AC (Hsa), MUC5B (Hsa)
- lectin-24A (lectin-24A): marker via orthology, IEA based on SFTPD (Hsa)
- mir-bft (bereft): implicated, CEA (TI{GAL4}mir-bft<Δ263a-G4>|TI{TI}mir-bft<Δ263a>) PMID:28017617; CEA (TI{TI}mir-bft<Δ263a>) PMID:28017617; CEA (mir-bft<24>|TI{GAL4}mir-bft<Δ263a-G4>) PMID:28017617; 1 more
- cysu (Curly Su): implicated via orthology, IEA based on MPO (Hsa)
- Prestin (prestin): implicated via orthology, IEA based on SLC26A9 (Hsa)
- CG10226 (uncharacterized protein): implicated via orthology, IEA based on STE6 (Sce)
- ppk12 (pickpocket 12): implicated via orthology, IEA based on Scnn1b (Mmu)
- GstT4 (Glutathione S transferase T4): implicated via orthology, IEA based on GSTT1 (Hsa)
- Sap-r (Saposin-related): marker via orthology, IEA based on SFTPB (Hsa)
- Spn88Ea (Serpin 88Ea): implicated via orthology, IEA based on SERPINA3 (Hsa)
- Tehao (tehao): marker via orthology, IEA based on TLR4 (Hsa)
- Cht10 (Chitinase 10): implicated via orthology, IEA based on CHIT1 (Hsa)
- Hsp60D (Heat shock protein 60D): marker via orthology, IEA based on HSPD1 (Hsa)
- Octbeta1R (Octopamine beta1 receptor): marker via orthology, IEA based on ADRB3 (Hsa)
- Spn27A (Serpin 27A): implicated via orthology, IEA based on SERPINA3 (Hsa)
- CG31954 (uncharacterized protein): marker via orthology, IEA based on Prss2 (Rno)
- spok (spookier): implicated via orthology, IEA based on CYP1A1 (Hsa)
- Spn28Da (Serpin 28Da): implicated via orthology, IEA based on SERPINA3 (Hsa)
- Try29F (Trypsin 29F): marker via orthology, IEA based on Prss2 (Rno)
- Hsc70-1 (Heat shock protein 70 cognate 1): implicated via orthology, IEA based on HSPA1A (Hsa)
- Spn31A (Serpin 31A): implicated via orthology, IEA based on SERPINA3 (Hsa)
- CG17239 (uncharacterized protein): marker via orthology, IEA based on Prss2 (Rno)
- Spn28Db (Serpin 28Db): implicated via orthology, IEA based on SERPINA3 (Hsa)
- Pxt (Peroxinectin-like): implicated via orthology, IEA based on MPO (Hsa)
- ppk16 (pickpocket 16): implicated via orthology, IEA based on Scnn1b (Mmu)
- Mdr50 (Multi drug resistance 50): implicated via orthology, IEA based on STE6 (Sce)
- Mdr49 (Multi drug resistance 49): implicated via orthology, IEA based on STE6 (Sce)
- Octbeta3R (Octopamine beta3 receptor): implicated via orthology, IEA based on ADRB2 (Hsa) | marker via orthology, IEA based on ADRB1 (Hsa), ADRB2 (Hsa), ADRB3 (Hsa)
- cd (cardinal): implicated via orthology, IEA based on MPO (Hsa)
- Octbeta2R (Octopamine beta2 receptor): marker via orthology, IEA based on ADRB1 (Hsa), ADRB2 (Hsa), ADRB3 (Hsa) | implicated via orthology, IEA based on ADRB2 (Hsa)
- Cftr (CF transmembrane conductance regulator): implicated, CEA (P{NIG.5789R}unspecified) PMID:32345720; CEA (P{GD238}unspecified) PMID:32345720
- Cht7 (Chitinase 7): implicated via orthology, IEA based on CHIT1 (Hsa)
- ppk28 (pickpocket 28): implicated via orthology, IEA based on Scnn1b (Mmu)
- Gclc (Glutamate-cysteine ligase catalytic subunit): implicated via orthology, IEA based on GCLC (Hsa)
- Spn42Dd (Serpin 42Dd): implicated via orthology, IEA based on SERPINA3 (Hsa)
- CG42674 (uncharacterized protein): implicated via orthology, IEA based on PLEKHG6 (Hsa)

Disease: cystic fibrosis
A syndrome that is characterized by the buildup of thick, sticky mucus that can damage many organs.
Identifier: DOID:1485
Synonyms: CF; CFM1; cystic fibrosis of pancreas; fibrocystic disease of pancreas; mucoviscidosis; pancreas fibrocystic disease
Parent terms: is a autosomal recessive disease; is a syndrome; is a pancreas disease; is a intestinal obstruction; is a lung disease; is a Infant, Newborn, Diseases
